Organism: Homo sapiens
Source: Orphanet rare diseases and associated genes

Associated genes (2):
- AP1S3 (adaptor related protein complex 1 subunit sigma 3): disease-causing germline mutation(s), PMID:24791904
- IL36RN (interleukin 36 receptor antagonist): disease-causing germline mutation(s), PMID:23303454

Disease: Acrodermatitis continua of Hallopeau
A rare, genetic, chronic, recurrent, slowly progressive, epidermal disease characterized by small, sterile, pustular eruptions, involving the nails and surrounding skin of the fingers and/or toes, which coalesce and burst, leaving erythematous, atrophic skin where new pustules develop. Onychodystrophy is frequently associated and anonychia and osteolysis are reported in severe cases. Local expansion (to involve the hands, forearms and/or feet) and involvement of mucosal surfaces (e.g. conjunctiva, tongue, urethra) may be observed.
Identifier: ORPHA:163931
Parent terms: is a Other genetic epidermal disease; is a Other epidermal disorder
